# Kinome_286

Organism: Homo sapiens
Source: DSigDB
Evidence: kinase inhibitor profiling, Roche panel

Targets (1):
- CDC7 (cell division cycle 7): Ki 6.30957 nM
